# small seminiferous tubules

Organism: Mus musculus
Source: Mouse Genome Informatics, Mammalian Phenotype annotations of single-gene genotypes

reduced diameter of the tubules in the testes where spermatogenesis occurs

Genes whose perturbation gives this phenotype (104):
- Adra1b (adrenergic receptor, alpha 1b): Adra1b<tm1Cta>/Adra1b<tm1Cta> PMID:17951539
- Adrm1 (adhesion regulating molecule 1 26S proteasome ubiquitin receptor): Adrm1<Gt(OST128063)Lex>/Adrm1<Gt(OST128063)Lex> PMID:21048919
- Akt1 (Akt serine/threonine kinase 1): Akt1<tm1Nhy>/Akt1<tm1Nhy> PMID:11544177
- Ar (androgen receptor): Ar<tm1.1Verh>/Y PMID:14745012; Ar<tm1Fcl>/Y PMID:17360365; Ar<tm1.1Jdz>/Y PMID:16326839; 1 more
- B4galt1 (UDP-Gal:betaGlcNAc beta 1,4- galactosyltransferase, polypeptide 1): B4galt1<tm1Shur>/B4galt1<tm1Shur> PMID:9013935
- Bcl2l2 (BCL2-like 2): Bcl2l2<tm1Sco>/Bcl2l2<tm1Sco> PMID:9770502; Bcl2l2<Gt(ROSA)41Sor>/Bcl2l2<Gt(ROSA)41Sor> PMID:11420255
- Bmi1 (Bmi1 proto-oncogene, polycomb ring finger): Bmi1<tm1Brn>/Bmi1<tm1Brn> PMID:29559852
- Bmp8b (bone morphogenetic protein 8b): Bmp8b<tm1Blh>/Bmp8b<tm1Blh> PMID:8682296
- Brd7 (bromodomain containing 7): Brd7<tm1.2Ligy>/Brd7<tm1.2Ligy> PMID:26878912
- Bub1 (BUB1, mitotic checkpoint serine/threonine kinase): Bub1<tm3.1Jvd>/Bub1<tm3.1Jvd> PMID:23209306
- Cdk2 (cyclin dependent kinase 2): Cdk2<tm1Kald>/Cdk2<tm1Kald> PMID:14561402
- Cdk4 (cyclin dependent kinase 4): Cdk4<tm1Kiyo>/Cdk4<tm1Kiyo> PMID:10490638
- Cep131 (centrosomal protein 131): Cep131<Gt(CC0635)Wtsi>/Cep131<Gt(CC0635)Wtsi> PMID:24415959
- Cep250 (centrosomal protein 250): Cep250<tm1b(EUCOMM)Wtsi>/Cep250<tm1b(EUCOMM)Wtsi> PMID:35599622
- Cep63 (centrosomal protein 63): Cep63<Gt(EUCE0251h11)Hmgu>/Cep63<Gt(EUCE0251h11)Hmgu> PMID:26158450
- Cga (glycoprotein hormones, alpha subunit): Cga<tm1Sac>/Cga<tm1Sac> PMID:7544315
- Cnbd2 (cyclic nucleotide binding domain containing 2): Cnbd2<tm1Dwac>/Cnbd2<tm1Dwac> PMID:24339785
- Cnot7 (CCR4-NOT transcription complex, subunit 7): Cnot7<tm1Jpr>/Cnot7<tm1Jpr> PMID:15199137
- Crem (cAMP responsive element modulator): Crem<tm1Saco>/Crem<tm1Saco> PMID:8600390
- Dazap1 (DAZ associated protein 1): Dazap1<tm1Pyen>/Dazap1<tm1Pyen> PMID:18669443
- Ddx4 (DEAD box helicase 4): Ddx4<tm1Tnc>/Ddx4<tm1Tnc> PMID:10766740
- Egr1 (early growth response 1): Egr1<tm1Pch>/Egr1<tm1Pch> PMID:9440815
- Egr4 (early growth response 4): Egr4<tm1Jmi>/Egr4<tm1Jmi> PMID:10529423
- Ehd4 (EH-domain containing 4): Ehd4<tm1.1Haba>/Ehd4<tm1.1Haba> PMID:20213691
- Fanca (Fanconi anemia, complementation group A): Fanca<tm1Faw>/Fanca<tm1Faw> PMID:10915769
- Fancb (Fanconi anemia, complementation group B): Fancb<em1Shnk>/Fancb<em1Shnk> PMID:26123487
- Fshb (follicle stimulating hormone beta): Fshb<tm1Zuk>/Fshb<tm1Zuk> PMID:9020850
- Fshr (follicle stimulating hormone receptor): Fshr<tm1Mha>/Fshr<tm1Mha> PMID:10803590; Fshr<tm1Saco>/Fshr<tm1Saco> PMID:10775161; Fshr<tm1Saco>/Fshr<tm1Saco> PMID:11466221
- Fyn (Fyn proto-oncogene, Src family tyrosine kinase): Fyn<tm1Yik>/Fyn<tm1Yik> PMID:11751285
- Galnt3 (polypeptide N-acetylgalactosaminyltransferase 3): Galnt3<tm1Mjec>/Galnt3<tm1Mjec> PMID:19213845
- Ggnbp2 (gametogenetin binding protein 2): Ggnbp2<Gt(IST12476F10)Tigm>/Ggnbp2<Gt(IST12476F10)Tigm> PMID:28823874
- Ggt1 (gamma-glutamyltransferase 1): Ggt1<tm1Zuk>/Ggt1<tm1Zuk> PMID:11089562
- Gnrhr (gonadotropin releasing hormone receptor): Gnrhr<Gt(181A6)Cmhd>/Gnrhr<Gt(181A6)Cmhd> PMID:20068010; Gnrhr<tm1Bhr>/Gnrhr<tm1Bhr> PMID:24324164
- Gtf2a1 (general transcription factor II A, 1): Gtf2a1<tm1.1Jjdh>/Gtf2a1<tm1.1Jjdh> PMID:24176642
- Guf1 (GUF1 homolog, GTPase): Guf1<tm1.1Nju>/Guf1<tm1.1Nju> PMID:27065197
- H2ax (H2A.X variant histone): H2ax<tm1Nus>/H2ax<tm1Nus> PMID:11934988
- H3f4 (H3.4 histone, cluster member): H3f4<em1Aha>/H3f4<em1Aha> PMID:39624989
- Hmga1 (high mobility group AT-hook 1): Hmga1<tm1Cha>/Hmga1<+> PMID:12874803
- Hoxa10 (homeobox A10): Hoxa10<tm1Rilm>/Hoxa10<tm1Rilm> PMID:7700356
- Hsd17b3 (hydroxysteroid (17-beta) dehydrogenase 3): Hsd17b3<tm1.2Mpo>/Hsd17b3<tm1.2Mpo> PMID:32190925
- Hsf2 (heat shock factor 2): Hsf2<tm1Mmr>/Hsf2<tm1Mmr> PMID:12032072
- Hspa4 (heat shock protein family A (Hsp70) member 4): Hspa4<tm1Imad>/Hspa4<tm1Imad> PMID:21487003
- Ide (insulin degrading enzyme): Ide<tm1a(EUCOMM)Wtsi>/Ide<tm1a(EUCOMM)Wtsi> PMID:30807788
- Kash5 (KASH domain containing 5): Kash5<tm1b(KOMP)Wtsi>/Kash5<tm1b(KOMP)Wtsi> PMID:24062341
- Katnal1 (katanin p60 subunit A-like 1): Katnal1<1H>/Katnal1<1H> PMID:22654668
- Kiss1r (KISS1 receptor): Kiss1r<tm1Gstn>/Kiss1r<tm1Gstn> PMID:14652023
- Kpna6 (karyopherin subunit alpha 6): Kpna6<tm1Bdr>/Kpna6<tm1Bdr> PMID:34473250
- Lhcgr (luteinizing hormone/choriogonadotropin receptor): Lhcgr<tm1Hht>/Lhcgr<tm1Hht> PMID:11145748; Lhcgr<tm1Zmlei>/Lhcgr<tm1Zmlei> PMID:11145749
- Limk2 (LIM domain kinase 2): Limk2<tm1.1Tnak>/Limk2<tm1.1Tnak> PMID:11784110
- Lmna (lamin A): Lmna<tm1Stw>/Lmna<tm1Stw> PMID:14996939
- M1ap (meiosis 1 associated protein): M1ap<Gt(RRO290)Byg>/M1ap<Gt(RRO290)Byg> PMID:23269666
- Map7 (microtubule-associated protein 7): Map7<Gt(ROSABetageo)1Sor>/Map7<Gt(ROSABetageo)1Sor> PMID:10837026; Map7<mshi>/Map7<mshi> PMID:19329343; Map7<Gt(ROSABetageo)1Sor>/Map7<mshi> PMID:19329343; 1 more
- Mcm8 (minichromosome maintenance 8 homologous recombination repair factor): Mcm8<tm1.1Geno>/Mcm8<tm1.1Geno> PMID:22771120
- Mdc1 (mediator of DNA damage checkpoint 1): Mdc1<Gt(OST441263)Lex>/Mdc1<Gt(OST441263)Lex> PMID:16427009
- Mov10l1 (Mov10 like RISC complex RNA helicase 1): Mov10l1<tm1.2Eno>/Mov10l1<tm1.2Eno> PMID:20547853
- Mrnip (MRN complex interacting protein): Mrnip<em1Nju>/Mrnip<em1Nju> PMID:33689881
- Mybl1 (Myb proto-oncogene like 1): Mybl1<tm1Epr>/Mybl1<tm1Epr> PMID:9109487
- Nhlh2 (nescient helix loop helix 2): Nhlh2<tm1Irk>/Nhlh2<tm1Irk> PMID:9090387
- Nkd1 (naked cuticle 1): Nkd1<tm1Tko>/Nkd1<tm1Tko> PMID:15546883
- Nxf2 (nuclear RNA export factor 2): Nxf2<tm1.2Jw>/Y PMID:19345203
- Oca2 (oculocutaneous albinism II): Oca2<p-6H>/Oca2<p-6H> PMID:5565073; Oca2<p-25H>/Oca2<p-25H> PMID:5565073
- Ovol1 (ovo like zinc finger 1): Ovol1<tm1Efu>/Ovol1<tm1Efu> PMID:9808631
- Papolb (poly (A) polymerase beta (testis specific)): Papolb<tm1Tba>/Papolb<tm1Tba> PMID:12471261
- Patz1 (POZ (BTB) and AT hook containing zinc finger 1): Patz1<tm1Pchi>/Patz1<tm1Pchi> PMID:18241078
- Pdcl2 (phosducin-like 2): Pdcl2<em1Ncvc>/Pdcl2<em1Ncvc> PMID:36278277
- Pias2 (protein inhibitor of activated STAT 2): Pias2<Gt(pT1Betageo)1Ruiz>/Pias2<Gt(pT1Betageo)1Ruiz> PMID:15956336
- Pick1 (protein interacting with C kinase 1): Pick1<tm1Rlh>/Pick1<tm1Rlh> PMID:19258705
- Ppp1cc (protein phosphatase 1 catalytic subunit gamma): Ppp1cc<tm1Var>/Ppp1cc<tm1Var> PMID:9882500; Ppp1cc<tm1Var>/Ppp1cc<tm1Var> PMID:17301292
- Pramel1 (PRAME like 1): Pramel1<em1Liuw>/Pramel1<em1Liuw> PMID:37781892
- Prokr2 (prokineticin receptor 2): Prokr2<tm1Api>/Prokr2<tm1Api> PMID:16537498
- Ptp4a2 (protein tyrosine phosphatase 4a2): Ptp4a2<Gt(AQ0673)Wtsi>/Ptp4a2<Gt(AQ0673)Wtsi> PMID:24371141
- Pum1 (pumilio RNA-binding family member 1): Pum1<tm1.2Hfl>/Pum1<tm1.2Hfl> PMID:22342750
- Rad23b (RAD23 homolog B, nucleotide excision repair protein): Rad23b<tm1Gvh>/Rad23b<tm1Gvh> PMID:11809813
- Ranbp9 (RAN binding protein 9): Ranbp9<Gt(RHA056)Byg>/Ranbp9<Gt(RHA056)Byg> PMID:21561988
- Rbp1 (retinol binding protein 1, cellular): Rbp1<tm1Ipc>/Rbp1<tm1Ipc> PMID:10487743
- Rec114 (REC114 meiotic recombination protein): Rec114<tm1(KOMP)Wtsi>/Rec114<tm1(KOMP)Wtsi> PMID:30569039
- Rhox: Rhox<tm1.1Wilk>/Rhox<tm1.1Wilk> PMID:25790000
- Rnf138 (ring finger protein 138): Rnf138<tm1.1Lwan>/Rnf138<tm1.1Lwan> PMID:28518149
- Rnf17 (ring finger protein 17): Rnf17<tm1Jw>/Rnf17<tm1Jw> PMID:16093322
- Rnf216 (ring finger protein 216): Rnf216<em1Lijd>/Rnf216<em1Lijd> PMID:33724554
- Ror2 (receptor tyrosine kinase-like orphan receptor 2): Ror2<tm1Anec>/Ror2<tm1Anec> PMID:18353862
- Scaper (S phase cyclin A-associated protein in the ER): Scaper<tm1a(EUCOMM)Hmgu>/Scaper<tm1a(EUCOMM)Hmgu> PMID:32510560
- Shoc1 (shortage in chiasmata 1): Shoc1<tm2Rjpz>/Shoc1<tm2Rjpz> PMID:29742103
- Sirt1 (sirtuin 1): Sirt1<tm1Mcby>/Sirt1<tm1Mcby> PMID:18987333
- Six5 (sine oculis-related homeobox 5): Six5<tm1Rdd>/Six5<tm1Rdd> PMID:15163633; Six5<tm1Rdd>/Six5<+> PMID:15163633
- Snai2 (snail family zinc finger 2): Snai2<tm2Grid>/Snai2<tm2Grid> PMID:12149208
- Spata2 (spermatogenesis associated 2): Spata2<em1Jliu>/Spata2<em1Jliu> PMID:29025062
- Spata22 (spermatogenesis associated 22): Spata22<shani>/Spata22<shani> PMID:32388826
- Spink2 (serine peptidase inhibitor, Kazal type 2): Spink2<Gt(327A6)Cmhd>/Spink2<Gt(327A6)Cmhd> PMID:21705336
- Spo11 (SPO11 initiator of meiotic double stranded breaks): Spo11<tm1Mjn>/Spo11<tm1Mjn> PMID:11106739
- Syce1 (synaptonemal complex central element protein 1): Syce1<em1Rrca>/Syce1<em1Rrca> PMID:32402064
- Sycp1 (synaptonemal complex protein 1): Sycp1<tm1Aps>/Sycp1<tm1Aps> PMID:15937223
- Sycp2 (synaptonemal complex protein 2): Sycp2<tm1Jw>/Sycp2<tm1Jw> PMID:16717126
- Sycp3 (synaptonemal complex protein 3): Sycp3<tm1Hoog>/Sycp3<tm1Hoog> PMID:10678170
- Tasp1 (taspase, threonine aspartase 1): Tasp1<tm1.1Jjdh>/Tasp1<tm1.1Jjdh> PMID:24176642
- Tbpl1 (TATA box binding protein-like 1): Tbpl1<tm1Rgr>/Tbpl1<tm1Rgr> PMID:11352070
- Tdrd12 (tudor domain containing 12): Tdrd12<tm1Yam>/Tdrd12<tm1Yam> PMID:24067652
- Tdrd5 (tudor domain containing 5): Tdrd5<tm1Sait>/Tdrd5<tm1Sait> PMID:21383078
- Tpst2 (protein-tyrosine sulfotransferase 2): Tpst2<grt>/Tpst2<grt> PMID:18075202
- Ubb (ubiquitin B): Ubb<tm1Rrk>/Ubb<tm1Rrk> PMID:18070917
- Wwox (WW domain-containing oxidoreductase): Wwox<tm1Ria>/Wwox<tm1Ria> PMID:18974271
- Ythdc2 (YTH domain containing 2): Ythdc2<ketu>/Ythdc2<ketu> PMID:29360036
- Zc3hc1 (zinc finger, C3HC type 1): Zc3hc1<tm1.2Jduy>/Zc3hc1<tm1.2Jduy> PMID:22696294
- Zfp541 (zinc finger protein 541): Zfp541<em1Fcw>/Zfp541<em1Fcw> PMID:35341968

Identifier: MP:0001153
Synonyms: narrow seminiferous tubules
Parent terms: is a abnormal seminiferous tubule size
